Gene list: PMC2943975__F1
Species: Homo sapiens
Database: Harmonizome dataset PFOCR Pathway Figure Associations 2023
Description: TOR signaling never gets old: Aging, longevity and TORC1 activity (Pathway Figure Optical Character Recognition, )
Study: PMC2943975
Link: https://pfocr.wikipathways.org/figures/PMC2943975__F1.html
Set type: pathway

Genes (13):
TSC1, EEF2, EIF4E, VHL, STRADA, HIF1A, EEF2K, RHEB, ARNT, TSC2, MTOR, PDCD4, MLST8
